Organism: Mus musculus
Source: CellMarker 2.0
Tissue: Skin
Condition: normal

Marker genes (1):
- Krt75 (keratin 75): experiment (PMID 32109378)

Cell type: Companion layer cell, Skin
Papers: The Molecular Anatomy of Mouse Skin during Hair Growth and Rest. Cell stem cell 2020 (PMID 32109378)
